Organism: Homo sapiens
Source: KEA3, STRING library
Content: functional partners from STRING

Associated proteins (1615):
A1BG-AS1, AAK1, ABCA2, ABTB1, ACAP1, ACER2, ACTA1, ACTA2, ACTB, ACTBL2, ACTC1, ACTG1, ACTG2, ACTL10, ACTL6A, ACTL6B, ACTL7A, ACTL7B, ACTL8, ACTL9, ACTR10, ACTR1A, ACTR1B, ACTR2, ACTR3,
ACTR3B, ACTR3C, ACTR8, ACTRT1, ACTRT2, ACTRT3, ADAMTSL3, ADGRA1, ADGRA2, ADGRA3, ADGRL1, ADGRL2, ADGRL3, ADGRV1, AEBP1, AGAP2, AHCY, AHCYL1, AHCYL2, AIF1, AIF1L, AJUBA, ALS2, ALS2CL, AMPH,
ANHX, ANK1, ANK2, ANK3, ANKAR, ANKDD1A, ANKDD1B, ANKEF1, ANKFY1, ANKHD1, ANKLE1, ANKMY2, ANKRA2, ANKRD1, ANKRD10, ANKRD16, ANKRD17, ANKRD18A, ANKRD18B, ANKRD2, ANKRD20A1, ANKRD20A2P, ANKRD20A3P, ANKRD20A4P, ANKRD22,
ANKRD23, ANKRD24, ANKRD26, ANKRD27, ANKRD28, ANKRD29, ANKRD30A, ANKRD30B, ANKRD30BL, ANKRD35, ANKRD36, ANKRD36B, ANKRD36C, ANKRD37, ANKRD39, ANKRD42, ANKRD44, ANKRD46, ANKRD49, ANKRD50, ANKRD52, ANKRD53, ANKRD54, ANKRD55, ANKRD6,
ANKRD60, ANKRD61, ANKRD62, ANKRD63, ANKRD65, ANKRD66, ANKRD7, ANKRD9, ANKS1A, ANKS1B, ANKS3, ANKS4B, ANKS6, ANXA5, APBB1IP, APOBEC4, APPBP2, ARF1, ARF3, ARF4, ARF5, ARF6, ARHGAP12, ARHGAP15, ARHGAP27,
ARHGAP32, ARHGAP9, ARHGEF18, ARHGEF25, ARHGEF28, ARHGEF40, ARHGEF7, ARL1, ARL10, ARL11, ARL13B, ARL14, ARL15, ARL16, ARL17A, ARL17B, ARL3, ARL4A, ARL4C, ARL4D, ARL5A, ARL5B, ARL5C, ARL6, ARL8A,
ARL8B, ARL9, ARPC1A, ARPC2, ARPC3, ARPC4, ARPC5, ARPC5L, ARR3, ARRB1, ARRB2, ASAP1, ASB1, ASB10, ASB11, ASB12, ASB13, ASB14, ASB15, ASB16, ASB18, ASB2, ASB3, ASB4, ASB5,
ASB6, ASB7, ASB8, ASB9, ASPM, ASPN, ASZ1, ATL1, ATL3, ATM, ATP1A1, ATP1A4, ATP2B1, ATP2B2, ATP2B3, ATP2B4, ATP5F1A, ATP6V0E2, ATP6V1A, ATP6V1B1, ATP8B3, AVIL, BARD1, BASP1, BBS4,
BBS5, BCL3, BGN, BICC1, BICD1, BICD2, BIN1, BIN2, BIN3, BMP10, BMP2K, BMP3, BRAP, BUB1, BUB1B, BUB1B-PAK6, BUB3, C1QL1, C2CD2L, C2orf81, CABP1, CABP2, CABP4, CABP5, CABP7,
CALB1, CALB2, CALM1, CALM2, CALM3, CALML3, CALML4, CALML5, CALML6, CALN1, CAP1, CAP2, CAPS, CAPS2, CAPSL, CAPZB, CARD16, CARD17P, CARD18, CARD8, CASK, CASKIN1, CASKIN2, CASP1, CASP10,
CASP14, CASP16P, CASP2, CASP3, CASP4, CASP5, CASP6, CASP7, CASP8, CASP9, CCDC144A, CCDC154, CCR4, CCR8, CD180, CD22, CDC23, CDC27, CDC42, CDC42EP1, CDC73, CDH1, CDH10, CDH11, CDH12,
CDH13, CDH15, CDH16, CDH17, CDH18, CDH19, CDH2, CDH20, CDH22, CDH23, CDH24, CDH26, CDH3, CDH4, CDH5, CDH6, CDH7, CDH8, CDH9, CDHR1, CDHR2, CDHR3, CDHR4, CDHR5, CDKN2A,
CDKN2B, CDKN2C, CDKN2D, CELSR1, CELSR2, CELSR3, CENPE, CEP350, CEP97, CERKL, CETN1, CETN2, CETN3, CFL1, CFL2, CFLAR, CFP, CHAD, CHADL, CHP1, CHP2, CHPF, CHRDL2, CHSY1, CIAO3,
CIB1, CIB2, CIB3, CIB4, CIT, CLDN14, CLIC5, CLIP1, CLIP2, CLIP3, CLIP4, CLRN1, CLXN, CNGA4, CNGB1, CNOT10, CNOT3, CNR2, CNTNAP3, CNTNAP3B, CNTRL, COBLL1, COG2, COG3, COLEC12,
CORO1A, COTL1, CPLANE2, CPN2, CPVL, CRACD, CRACR2A, CRB1, CRISP1, CRY1, CRY2, CSAD, CSMD2, CSMD3, CSNK1A1, CSNK1D, CTBP1, CTBP2, CTHRC1, CTNNB1, CTR9, CTTNBP2, CYFIP1, CYFIP2, CYTIP,
DAAM1, DAAM2, DAO, DBN1, DBNL, DCC, DCHS1, DCHS2, DCLK1, DCN, DCP1A, DCP1B, DCTN1, DDC, DDO, DDX3X, DDX4, DDX55, DGKI, DGKZ, DHH, DHRS2, DIRAS1, DIRAS2, DIRAS3,
DKK4, DLG5, DLX1, DLX2, DLX3, DLX4, DLX5, DLX6, DMAC2L, DMBX1, DMD, DNAAF1, DNAAF11, DNAAF4, DNAH1, DNAH10, DNAH11, DNAH12, DNAH17, DNAH2, DNAH3, DNAH5, DNAH6, DNAH7, DNAH8,
DNAH9, DNAJC10, DNAJC27, DNAJC6, DNAL1, DNAL4, DNHD1, DNMBP, DOCK10, DPEP3, DPH6, DPM2, DRC3, DRC5, DRC8, DRP2, DSC1, DSC2, DSC3, DSG1, DSG2, DSG3, DSG4, DSTN, DUOXA2,
DUX4, DUX4L1, DUX4L2, DUX4L3, DUX4L4, DUX4L5, DUX4L6, DUX4L7, DUX4L8, DVL1, DVL2, DVL3, DYNC1H1, DYNC2H1, DYNLL1, DYNLL2, DYTN, E2F7, ECM2, EDA, EDAR, EDNRB, EEA1, EFCAB11, EFCAB13,
EFCAB3, EFCAB6, EFCAB7, EFCAB9, EFHB, EFR3A, EGFLAM, EHF, ELOA2, ELOVL3, EPGN, EPS8, EPS8L2, EPYC, ERAS, ERBIN, ERICH2, ESPN, ESPNL, ETV6, EXOC6, EXOC6B, EXOC7, EXOSC10, EYS,
FANK1, FAT1, FAT2, FAT3, FAT4, FAU, FBLIM1, FBXO42, FCHO1, FCHO2, FCRL4, FEM1A, FEM1B, FEM1C, FGFBP1, FHDC1, FHL1, FHL2, FHL3, FHL5, FKBP10, FKBP11, FKBP14, FKBP15, FKBP1A,
FKBP1B, FKBP1C, FKBP2, FKBP3, FKBP5, FKBP7, FKBP9, FKBPL, FLII, FLRT1, FLRT3, FMN1, FMN2, FMNL1, FMOD, FNDC1, FNDC3B, FOXP1, FOXP2, FOXP3, FOXP4, FRAS1, FRMPD2, FSCN1, FSCN2,
GAB1, GAB4, GABPB1, GABPB2, GAD1, GAD2, GADL1, GAK, GAPVD1, GAS7, GBE1, GCN1, GEM, GHRL, GIPC1, GIPC2, GIPC3, GLUD2, GMPS, GNL3L, GNRHR, GOPC, GP1BA, GP1BB, GP5,
GP9, GPN2, GPR83, GRAMD1A, GRAP2, GRB10, GRB14, GRB7, GRHL3, GRID2IP, GRIN1, GRIP1, GRIP2, GRXCR1, GSK3A, GSK3B, GSN, GSTM5, GUCA1A, GUCA1B, GUCA1C, HACE1, HARS1, HAS1, HAS2,
HAS3, HDC, HECTD4, HELZ2, HENMT1, HERC1, HERC2, HID1, HIF3A, HLA-DMA, HMCN1, HMCN2, HMGN5, HPCA, HPCAL1, HPCAL4, HRAS, HSP90AA1, HSP90AB1, HSP90B1, HSPA5, HSPE1-MOB4, HTR1B, HUNK, HYDIN,
IBTK, IFIT1, IFIT1B, IFIT2, IFIT3, IFIT5, IFNK, IFT88, IGDCC3, IGDCC4, IGF2BP1, IGFALS, IGFN1, IGSF10, IGSF21, IGSF22, IHH, IL16, IL33, IL33R, ILK, IMMP1L, INF2, INVS, IPMK,
IQCB1, IQCN, IQGAP1, IQGAP2, IQGAP3, IRX1, IRX2, ISG15, ISLR, ISLR2, ITGB1, ITGB2, ITGB3, ITGB4, ITGB5, ITGB6, ITGB7, ITGB8, ITGBL1, JAG1, JAKMIP3, JPH1, JPH2, JPH3, JPH4,
JUN, JUNB, JUND, JUP, KANK1, KANK2, KANK3, KANK4, KCNB1, KCNB2, KCNIP1, KCNIP2, KCNIP3, KCNIP4, KCNK1, KCTD19, KDM1A, KDM6A, KDM6B, KERA, KIDINS220, KIF11, KIF12, KIF15, KIF17,
KIF18A, KIF18B, KIF19, KIF21A, KIF21B, KIF22, KIF24, KIF25, KIF26A, KIF26B, KIF27, KIF2A, KIF2B, KIF2C, KIF3A, KIF3B, KIF3C, KIF4A, KIF4B, KIF5A, KIF5B, KIF5C, KIF6, KIF7, KIF9,
KIFC1, KIFC2, KIFC3, KLC1, KLC2, KLC3, KLC4, KLHDC1, KLHDC10, KLHDC2, KLHDC9, KRAS, KRT2, KY, LATS1, LATS2, LDB1, LDB2, LDB3, LDLRAD3, LEMD3, LGR4, LGR5, LGR6, LHFPL5,
LIMCH1, LIMD1, LIMS1, LIMS2, LIMS3, LIMS4, LINGO1, LINGO2, LINGO3, LINGO4, LLGL1, LLGL2, LMCD1, LMO7, LNX1, LNX2, LONRF2, LONRF3, LPP, LPXN, LRCH1, LRCH2, LRCH3, LRCH4, LRFN1,
LRFN2, LRFN3, LRFN4, LRFN5, LRG1, LRGUK, LRIG1, LRIG2, LRIG3, LRIT1, LRIT2, LRIT3, LRMDA, LRR1, LRRC1, LRRC10, LRRC10B, LRRC15, LRRC17, LRRC18, LRRC19, LRRC2, LRRC20, LRRC23, LRRC24,
LRRC26, LRRC28, LRRC3, LRRC30, LRRC32, LRRC37A, LRRC37A2, LRRC37A3, LRRC38, LRRC39, LRRC3B, LRRC3C, LRRC4, LRRC40, LRRC43, LRRC46, LRRC49, LRRC4B, LRRC4C, LRRC52, LRRC53, LRRC55, LRRC56, LRRC57, LRRC58,
LRRC59, LRRC61, LRRC63, LRRC66, LRRC69, LRRC7, LRRC70, LRRC8A, LRRC8B, LRRC8C, LRRC8D, LRRC8E, LRRC9, LRRCC1, LRRD1, LRRIQ1, LRRIQ3, LRRIQ4, LRRK1, LRRK2, LRRN1, LRRN2, LRRN3, LRRN4, LRRTM1,
LRRTM2, LRRTM3, LRRTM4, LRSAM1, LRTM1, LRTM2, LRWD1, LUM, MAG, MAGI3, MAP2K7, MAP3K1, MAP3K14, MAP3K19, MAP3K2, MAP3K3, MAP6, MAPK10, MAPK8, MAPK9, MAS1, MAST1, MC1R, MC4R, MCM8,
MDH2, MED7, MEF2D, MELK, MFHAS1, MIB1, MIB2, MID1, MIXL1, MOB4, MORN1, MORN3, MORN4, MORN5, MPDZ, MPHOSPH8, MPZL1, MRAS, MSRB3, MTM1, MTPN, MTRF1, MTRR, MXRA5, MYCBP2,
MYH10, MYH3, MYH9, MYL1, MYL10, MYL11, MYL12A, MYL12B, MYL2, MYL3, MYL4, MYL5, MYL6, MYL6B, MYL7, MYL9, MYLK, MYLK3, MYO10, MYO15A, MYO18A, MYO18B, MYO19, MYO1C, MYO1D,
MYO1E, MYO1G, MYO1H, MYO6, MYO7A, MYO9B, MYOM1, MYRF, MYRFL, NARF, NCALD, NCF1, NCF4, NCK1, NCK2, NCKAP1, NCKAP1L, NCS1, NDOR1, NDP, NEDD8, NEDD8-MDP1, NEK9, NEO1, NFKB1,
NFKB2, NFKBIA, NFKBIB, NFKBID, NFKBIE, NFKBIZ, NHERF1, NHERF2, NHERF4, NIFK, NIM1K, NKPD1, NLK, NLN, NLRP11, NOS1, NOS2, NOS3, NPAS3, NPFFR1, NPFFR2, NPHP3, NR2F1, NR2F2, NRARP,
NRAS, NRBP1, NRBP2, NRROS, NSF, NTF3, NUDT12, NYX, OASL, OBSCN, OBSL1, OCM, OCM2, ODAD4, OGFRL1, OGN, OGT, OMD, OMG, OPN4, OPN5, OPTC, OR13A1, OR13G1, OR3A2,
OR3A3, OR4K17, OR5J2, OSTN, OTOA, OTOG, OTOGL, P3H1, PADI3, PAFAH1B1, PAGE3, PAK1, PAK2, PAK3, PAK4, PAK5, PARD3, PARD3B, PARD6B, PASK, PATJ, PAX3, PAX4, PAX6, PAX7,
PCDH10, PCDH12, PCDH15, PCDH17, PCDH18, PCDH19, PCDH8, PCDHA1, PCDHA10, PCDHA11, PCDHA12, PCDHA13, PCDHA2, PCDHA3, PCDHA4, PCDHA5, PCDHA6, PCDHA7, PCDHA8, PCDHA9, PCDHAC1, PCDHAC2, PCDHB1, PCDHB10, PCDHB11,
PCDHB12, PCDHB13, PCDHB14, PCDHB15, PCDHB16, PCDHB2, PCDHB3, PCDHB4, PCDHB5, PCDHB6, PCDHB7, PCDHB8, PCDHB9, PCDHGA1, PCDHGA10, PCDHGA11, PCDHGA12, PCDHGA2, PCDHGA3, PCDHGA4, PCDHGA5, PCDHGA6, PCDHGA7, PCDHGA8, PCDHGA9,
PCDHGB1, PCDHGB2, PCDHGB3, PCDHGB4, PCDHGB5, PCDHGB6, PCDHGB7, PCDHGC3, PCDHGC4, PCDHGC5, PCM1, PDLIM1, PDLIM2, PDLIM3, PDLIM4, PDLIM5, PDLIM7, PDZD11, PDZD2, PDZD7, PDZK1, PDZRN3, PDZRN4, PEA15, PEG10,
PFDN2, PFN1, PFN2, PFN4, PGK1, PGK2, PHLPP2, PIDD1, PIK3CA, PIK3CB, PIK3CD, PIK3CG, PIM1, PIM2, PIM3, PITX1, PITX2, PITX3, PLCB1, PLCB2, PLCB3, PLCB4, PLEKHB1, PLEKHG4, PLEKHG4B,
PLPP2, PLS1, PNCK, PODN, PODNL1, POLA1, POR, POTEB2, POTEC, POTED, POTEE, POTEF, POTEG, POTEH, POTEI, POTEJ, POTEM, PPEF1, PPEF2, PPIB, PPIC, PPP1CA, PPP1CB, PPP1CC, PPP1R12A,
PPP1R12B, PPP1R12C, PPP1R16A, PPP1R16B, PPP1R1C, PPP1R27, PPP1R7, PPP2CA, PPP2CB, PPP2R2A, PPP2R2B, PPP2R2C, PPP2R2D, PPP3CA, PPP3CB, PPP3CC, PPP3R1, PPP3R2, PPP4C, PPP5C, PPP5D1P, PPP6C, PPT1, PPT2, PRDM5,
PRDM9, PRELP, PRICKLE1, PRICKLE2, PRICKLE3, PRICKLE4, PRKAA1, PRKAA2, PRKACA, PRKACB, PRKACG, PRKCA, PRKCB, PRKCG, PRKX, PRRX1, PRTG, PSMD10, PSTPIP1, PSTPIP2, PTEN, PTK7, PTPRD, PTPRJ, PTPRM,
PTPRQ, PTPRR, PTPRT, PVALB, PXN, RAB10, RAB11A, RAB11B, RAB12, RAB13, RAB14, RAB15, RAB25, RAB28, RAB2A, RAB2B, RAB39A, RAB39B, RAB40A, RAB40AL, RAB40B, RAB40C, RAB42, RAB44, RAB4A,
RAB4B, RAB8A, RAB8B, RABEPK, RABGEF1, RABL2A, RABL2B, RAC1, RAC2, RAC3, RAD23A, RAD23B, RADIL, RAG2, RAI14, RALA, RALB, RALGPS1, RALGPS2, RANBP10, RANBP9, RAP1A, RAP1B, RAP2A, RAP2B,
RAP2C, RAPGEF1, RAPH1, RASD1, RASD2, RASEF, RASGEF1B, RASGRF1, RASGRF2, RASGRP1, RASGRP2, RASGRP3, RASGRP4, RASIP1, RASL10A, RASL10B, RASL11A, RASL11B, RASL12, RBFOX1, RCBTB1, RCBTB2, RCC1, RCC1L, RCC2,
RCCD1, RCVRN, RDX, REM1, REM2, RERG, RERGL, REV3L, RFC4, RFXANK, RHBDF1, RHBDL3, RHEB, RHEBL1, RHO, RHOA, RHOB, RHOBTB1, RHOBTB2, RHOBTB3, RHOC, RHOD, RHOF, RHOG, RHOH,
RHOJ, RHOQ, RHOT1, RHOT2, RHOU, RHOV, RILPL2, RIPK1, RIPK4, RIT1, RIT2, RNASEL, RND1, RND2, RND3, RNF123, RNF151, RNF41, RPAP3, RPGR, RPS27A, RPS3, RRAD, RRAS, RRAS2,
RSPH1, RSPH10B, RSPH10B2, RSPH6A, RSU1, RTN4R, RTN4RL1, RTN4RL2, RUVBL1, RUVBL2, RXFP1, RXFP2, RXRG, SAG, SBF1, SCEL, SCGN, SCN11A, SCN4A, SCN9A, SCRIB, SCRN1, SCRN2, SCRN3, SDCBP,
SDK2, SERGEF, SERTAD4, SGIP1, SGTA, SGTB, SH3RF1, SH3RF3, SHANK1, SHANK2, SHH, SHOC2, SHOX, SHOX2, SIGIRR, SIGLEC1, SIX1, SIX2, SIX3, SIX4, SIX5, SIX6, SLC22A11, SLC2A9, SLC30A1,
SLC34A2, SLC4A10, SLC4A4, SLC4A7, SLC4A8, SLC6A11, SLC6A13, SLC6A6, SLC9A9, SLF1, SLIT1, SLIT2, SLIT3, SNCAIP, SNIP1, SNRPA1, SORBS1, SORBS2, SOS1, SOS2, SOX13, SOX5, SOX6, SP5, SPAG1,
SPAG16, SPARCL1, SPATA21, SPDYA, SPEG, SPEM1, SPIRE1, SPIRE2, SPRYD3, SPTBN1, SPTBN5, SSTR2, STIP1, STK11, STK38, STK38L, STK40, STMP1, STRBP, STRC, STXBP5, STXBP5L, STXBP6, SUGT1, SVEP1,
SWAP70, SYN2, SYNJ2BP, SYNPO2, SYNPO2L, TAF1, TAF1L, TAMALIN, TANC1, TANC2, TAOK2, TAS2R41, TBC1D22A, TBC1D22B, TBC1D31, TDRD1, TECTB, TENM2, TES, TESC, TFDP1, TGFB1I1, THOP1, TIPE1, TK1,
TLN1, TLN2, TLNRD1, TLR1, TLR10, TLR2, TLR3, TLR4, TLR5, TLR6, TLR7, TLR8, TLR9, TMC1, TMC2, TMC3, TMCO4, TMTC1, TMTC2, TMTC3, TMTC4, TNFAIP8, TNKS, TNKS2, TNNC1,
TNNC2, TNNI1, TNNI2, TNNI3, TNNT2, TNNT3, TNS1, TNS2, TNS3, TOMM34, TONSL, TPBG, TPBGL, TPM1, TPM2, TPM3, TPM4, TPRN, TPST1, TPST2, TPTE, TPTE2, TRAF1, TRAF2, TRAF3,
TRAF4, TRAF5, TRAF6, TRAF7, TRAP1, TRDMT1, TRHR, TRIB1, TRIB2, TRIB3, TRIL, TRIM23, TRIO, TRIOBP, TRIP12, TRIP6, TRMT6, TRPA1, TRPC1, TRPC3, TRPC4, TRPC5, TRPC6, TRPC7, TRRAP,
TSHZ1, TSHZ3, TSKU, TSSK1B, TSSK2, TSSK3, TSSK4, TSSK6, TTC12, TTC16, TTC19, TTC24, TTC28, TTC31, TTC32, TTC33, TTC4, TTC8, TTI1, TTN, TUBA1C, TUBB4A, TWF2, UACA, UBA52,
UBB, UBBP4, UBC, UBD, UBE2A, UBE2B, UBE2U, UBE3A, UBL4A, UBL4B, UBL7, UBQLN1, UBQLN2, UBQLN3, UBQLN4, UBQLNL, UBR3, UBR4, UCK1, UCK2, UCKL1, UNC45A, UNC45B, UPK1B, USH1C,
USH1G, USH2A, USP32, UTRN, VASN, VEZT, VIL1, VILL, VSNL1, VWA7, VWCE, WAS, WASL, WDFY3, WDFY4, WDR38, WDR48, WDR82, WDR90, WHRN, WIF1, WIPF1, WIPF2, WIPF3, WTIP,
XIRP2, XRRA1, ZAN, ZC3H12C, ZC3H12D, ZFAND4, ZMYND10, ZNF185, ZNF407, ZNF573, ZNF714, ZNF778, ZNF782, ZYX, ZZEF1

Kinase: MYO3B (myosin IIIB)
